Set: fatty acid homeostasis
Species: Homo sapiens
Database: Harmonizome dataset GO Biological Process Annotations 2025
Description: Any process involved in the maintenance of an internal steady state of fatty acid within an organism or cell. (Gene Ontology, GO_0055089)
Link: http://amigo.geneontology.org/amigo/term/GO:0055089
Set type: biological process
Association: gene-biological process associations from curated gene annotations
Measurement: association by literature curation

Genes (12):
ABCD1, ACACB, APOE, DGAT2, ENPP7, INS, MLXIPL, POLD1, PRKAA1, PRKAA2, SIRT1, XBP1
